TFAP2D (transcription factor AP-2 delta)
Homo sapiens, ChEA3 tissue library, cervix

Content: genes co-expressed with the factor in samples of this tissue

Co-expressed genes (300):
PWWP3B, CAPN6, FGF7, GPC6, AC026369.1, HGF, PRRX1, CXCL12, SMPDL3A, TBC1D3E, PCDHA7, WT1, MASP1, PENK, PLAAT5, COL1A2, PDGFRA, IQCJ, SYNDIG1, FAM20A, WNT2, COL24A1, SLC40A1, BCL2L10, GPR88,
PAM, PCDHB3, CLMP, C1S, ABCA8, PF4V1, C1R, SNAP91, SERPINF1, ADAMTS5, OLFML2B, ANGPTL2, PCDHA6, CD248, PCDHA3, WIPI1, DCN, SLC2A10, EBF3, VAT1L, ANPEP, TMEM100, XPNPEP2, GSC, CYBRD1,
RAB23, TMOD1, GNG8, ST6GALNAC5, CNTN4, NIPAL2, AC092159.1, CPXM1, ZIM2, EDNRB, CCDC71L, FAM131B, ITM2B, MAN1A1, IL1R1, HOXD13, CRHR1, ZEB1, PLPP4, FMOD, TRPC4, DIRAS3, MAGEH1, RBMXP4, MAP1A,
MAP3K5, SOBP, SNX9, SPHKAP, CEMIP, RP11-798K23.5, RBM24, TMEM196, CTSO, S1PR3, CST11, MAPK10, COL14A1, RP11-934B9.3, MMP2, IGFBP4, DIRC1, MEDAG, HEPH, KERA, PCDHA2, SALL1, RP11-703I16.3, PCDHGA3, CCDC184,
TPST1, HOXD12, HFM1, RHOQ, MAP6, TCEAL2, MDFIC, MICU3, KCND2, NLGN1, LRCH2, LGI2, RNF144A, FBLN1, STON1, C8orf48, SELENOP, ABCA6, PCDHGB4, SCPEP1, LTBP1, ADAM33, GTF2IP4, MLC1, PCDHGB7,
LOC100421166, SERINC1, METTL24, CNRIP1, CLDN23, PRL, OLFML3, C11orf87, FAM162B, ATP5PBP5, PCDHB5, PROS1, COLEC12, H2BW2, EMILIN2, HSPB6, BRINP1, PAMR1, LUM, DLK1, CBX3P7, RFX8, ZNF454, PCDHGA4, ZNF502,
CTSK, WNT16, ADD3, IRS1, RAMP1, LRRC66, RP4-592A1.4, RET, TWIST1, CDO1, MXRA8, RPL31P40, RP5-862K6.4, TRPC3, LIMS4, PURG, TGFB2, TCEAL7, WBP1L, GALNT15, KCNK2, OR7E154P, RP11-578F21.10, PCDHGB2, MAGED4B,
CNTNAP3P1, SERPING1, ANTXR1, BTNL2, RASL12, EPYC, SERP2, S1PR1, RP11-72M10.4, ZMAT4, PCDHB4, COL6A3, EFEMP2, RP11-440D17.6, HAPLN1, PCDHA8, PTGFR, RP11-116B13.1, ADAMTS1, TMEM150C, AMOT, DOK5, PCDHB7, PCDHGA11, WWTR1,
DCAF12L2, PTPRN, DIXDC1, CDH11, CCDC178, RP11-50I19.1, TIMP2, PTGDR, RP13-565O16.2, MAF, RSPO1, RND3, NDN, TMEM200A, AXIN2, LL0XNC01-240C2.1, GSTA4, SLC7A8, PDZRN3, MAGED4, ENPP2, LRFN5, LPAR1, RP11-517P14.7, NFATC4,
AKAP19, SFRP1, ID4, LRRN1, SPON2, FAP, PCDHGA12, USP9YP21, EMILIN1, RP11-310E22.6, RASSF3, FRMPD4, PTGES3P1, KANK2, CALD1, BEND6, FNDC4, UBE2D3P3, RAB9B, FRZB, GPRASP2, PRKAR1A, GPNMB, RP11-1180F24.1, CCNG2,
HSD17B14, MTCL3, AC018892.3, ISLR, GPRASP1, C14orf132, COX6CP4, TMEM35A, POMC, ARHGAP28, ATP6V0CP3, RP11-578F21.6, NPR2, APPL2, PDGFRL, RP11-299A16.1, NEFM, SGCB, SLC2A12, GOLGA6L5P, CPZ, XG, EVX2, ACSS3, ZDHHC2,
HOXA13, SERTM1, GNA14, ARMCX1, HYDIN2, ACOX2, AGTR1, TMSB15A, FOXO1, CLIC4, PCDHGA2, ZDHHC14, CLIP3, RXFP1, TMX4, LXN, ZNF521, ZNF804A, TMEM204, RASSF8, PGM5P4, COL6A2, THBS2, PBXIP1, BEX4
